Organism: Homo sapiens
Source: TransmiR v3, literature

Activated microRNAs (10):
- hsa-let-7f-1: End1/E6E7, ChIP, Luciferase reporter assay; PMID 28921745
- hsa-mir-138-1: U-87 MG, EMSA, ChIP, Luciferase reporter assay; PMID 29136251
- hsa-mir-143: PMID 22354042, 24080728, 27626488
- hsa-mir-146b: PMID 24589738
- hsa-mir-181c: PMID 24789793
- hsa-mir-198: PMID 24080728
- hsa-mir-223: PMID 25867276
- hsa-mir-29a: HEK-293T;MCF-7, ChIP, Luciferase reporter assay, DNA pull‐down assays; PMID 36728807
- hsa-mir-31: PMID 25229239
- hsa-mir-542: PMID 26272182

Repressed microRNAs (9):
- hsa-mir-17: PMID 26868909
- hsa-mir-18a: PMID 26868909
- hsa-mir-19a: PMID 26868909
- hsa-mir-19b-1: PMID 26868909
- hsa-mir-203: PMID 24994936
- hsa-mir-20a: PMID 26868909
- hsa-mir-424: PMID 23724129
- hsa-mir-503: PMID 23724129
- hsa-mir-92a-1: PMID 26868909

microRNAs reported both ways (1):
- hsa-mir-145: HEK-293T, ChIP; PMID 34792688, 27626488

Transcription factor: CEBPB (CCAAT enhancer binding protein beta)
